lipoprotein biosynthetic process (GO:0042158)
Rattus norvegicus, miEAA, GO Annotations indirect mature

microRNAs (1):
- rno-miR-30a-5p
